# REV (AT5G60690)

Organism: Arabidopsis thaliana
Source: AGRIS AtRegNet

Confirmed direct targets, PMID 25533953 (1):
PAL4

Confirmed direct targets, activated, PMID 25265867 (1):
- VND7 (vascular related NAC-domain protein 7)

Unconfirmed direct targets, PMID 22578006 (6):
HAT2 HAT3 HB-2 HB4 TAA1 YUC5
